Organism: Homo sapiens
Source: Harmonizome
Phenotype-causing gene mutations of human phenotypes from disease knowledgebases

HPRT1 (gout (feet); Gout affecting the Metatarsophalangeal joint of big toe. (Human Phenotype Ontology, HP_0001854))
AGPAT2, BSCL2, FGD1, CAVIN1 (prominent umbilicus; Abnormally prominent umbilicus (belly button). (Human Phenotype Ontology, HP_0001544))
AKT1, BRAF, PTCH1, PTEN (bronchogenic cyst; A rare congenital cystic lesion of the lungs in the mediastinum. (Human Phenotype Ontology, HP_0100730))
ACTA2, PCNT (moyamoya phenomenon; A noninflammatory, progressive occlusion of the intracranial carotid arteries owing to the formation of netlike collateral arteries arising from the circle of Willis. (Human Phenotype Ontology, HP_0011834))
MOCS1, MOCS2, XDH (xanthine nephrolithiasis; The presence of xanthine-containing calculi (stones) in the kidneys. (Human Phenotype Ontology, HP_0000804))
EVC, EVC2 (epispadias; Displacement of the urethral opening on the dorsal (superior) surface of the penis. (Human Phenotype Ontology, HP_0000039))
COL10A1, TRPV4 (irregular acetabular roof)
NOG (metacarpophalangeal synostosis; Fusion of a metacarpal bone with the proximal phalanx of the finger distal to it across the corresponding metacarpophalangeal joint. (Human Phenotype Ontology, HP_0005880))
CYBA, CYBB, NCF1, NCF2 (lymphadenitis)
FBN1, SMAD3, TGFB2 (dural ectasia; A widening or ballooning of the dural sac surrounding the spinal cord usually at the lumbosacral level. (Human Phenotype Ontology, HP_0100775))
DES, FHL1, MYH7 (scapuloperoneal weakness)
BAG3, CPOX, GAA, HMBS, IGHMBP2, MEGF10 (diaphragmatic paralysis; The presence of a paralyzed diaphragm. (Human Phenotype Ontology, HP_0006597))
ADGRG1, SRPX2, TBC1D20 (frontoparietal polymicrogyria; An excessive number of small gyri (convolutions) on the surface of the brain in the frontoparietal region. (Human Phenotype Ontology, HP_0007095))
CYBA, CYBB, NCF1, NCF2, NOD2 (granulomatosis; Formation of multiple granulomas, i.e., localized nodular foci inflammation. (Human Phenotype Ontology, HP_0002955))
SSX1, SSX2 (synovial sarcoma; A synovium cancer which develops in the synovial membrane of the joints. (Human Disease Ontology, DOID_5485))
CORIN (eclampsia; A pre-eclampsia characterized by the presence of seizures. (Human Disease Ontology, DOID_13593))
B3GAT3, RAB3GAP2 (prominent antitragus; Increased anterosuperior prominence of the area between the bottom of the incisura and the inner margin of the antihelix. (Human Phenotype Ontology, HP_0008593))
AKT1, PTEN, SALL1 (epibulbar dermoid; An epibulbar dermoid is a benign tumor typically found at the junction of the cornea and sclera (limbal epibullar dermoid). (Human Phenotype Ontology, HP_0001140))
AR, GATA4, SRD5A2 (perineal hypospadias; Hypospadias with location of the urethral meatus in the perineal region. (Human Phenotype Ontology, HP_0000051))
CCBE1, FAT4 (pericardial lymphangiectasia)
COL1A1, COL1A2 (biconcave flattened vertebrae)
ADA2 (erythema nodosum; An erythematous eruption commonly associated with drug reactions or infection and characterized by inflammatory nodules that are usually tender, multiple, and bilateral. (Human Phenotype Ontology, HP_0012219))
KITLG (progressive hyperpigmentation)
FLT4 (hyperkeratosis over edematous areas)
SDHAF2, SDHD (glomus tympanicum paraganglioma)
CUL4B, DEAF1, TBX1, ZFYVE26 (mood swings; An exaggeration of emotional affects such as laughing crying, or yawning beyond what the person feels. (Human Phenotype Ontology, HP_0000720))
ALPL, CTNS (rachitic rosary; A row of beadlike prominences at the junction of a rib and its cartilage, resembling a rosary. (Human Phenotype Ontology, HP_0000897))
COL3A1 (hypermobility of interphalangeal joints; The ability of the interphalangeal joints to move beyond their normal range of motion. (Human Phenotype Ontology, HP_0005620))
ADAMTS2 (spontaneous neonatal pneumothorax; Pneumothorax occurring neonatally without traumatic injury to the chest or lung. (Human Phenotype Ontology, HP_0004876))
GJA1, HOXD13, SALL1 (3-4 toe syndactyly; Syndactyly with fusion of toes three and four. (Human Phenotype Ontology, HP_0009779))

Collection: HPO Gene-Disease Associations
